Organism: Nakaseomyces glabratus CBS 138
Source: Gene Ontology annotations
Aspect: biological process
Evidence codes: IMP mutant phenotype

Genes annotated directly (5):
- BCR1: acts upstream of or within, IMP PMID:34302701
- FPS1 (Fps1p): acts upstream of or within, IMP PMID:23087370
- FPS2 (MIP/aquaporin family protein): acts upstream of or within, IMP PMID:23087370
- MED16: acts upstream of or within, IMP PMID:34302701
- YAP3 (Yap3p): acts upstream of or within, IMP PMID:34302701

Further genes annotated to more specific terms (184):
CAGL0G07084g, YHB1, CAGL0M11220g, KRE29, KRE5, GCN2, CAGL0E05588g, CAGL0J09768g, CAGL0E04356g, AFT2, ADA2, CAGL0J10208g, CAGL0M03267g, CAGL0J09108g, CAGL0J06424g, TRR1, TSA1, CAGL0K02321g, UBP3, CAGL0I07645g, CAGL0J08030g, CAGL0D03168g, CAGL0D02772g, CAGL0A03256g, CAGL0L03454g,
CAGL0G07381g, CAGL0E00649g, CAGL0K03575g, SSA3, HHT1, CAGL0D05786g, CAGL0I04048g, CAGL0H05071g, GCN4, AP1, CAGL0F08327g, CAGL0B03509g, CAGL0G04059g, LYS7, CAGL0L07348g, CAGL0M02035g, AFT1, CAGL0M00528g, CAGL0J09526g, CAGL0L02673g, CAGL0M10373g, CAGL0C04499g, IRE1, CAGL0D06006g, CAGL0H00759g,
CCP1, LIG4, CAGL0L04290g, CAGL0K06941g, CAGL0G09196g, YBP1, CKB1, CAGL0C02563g, CAGL0F00979g, CAGL0J07216g, STE20, CAGL0K04983g, CAGL0G08063g, CAGL0L11198g, CAGL0I05544g, CAGL0J03586g, RAD50, CAGL0L00363g, CAGL0L08250g, CAGL0F05621g, CAGL0F06985g, CAGL0H07315g, BCY1, CAGL0H07535g, CAGL0J04356g,
CAGL0K06699g, CAGL0E04752g, GSH2, ATG1, CAGL0E05940g, CAGL0L10692g, CAGL0K07766g, TPS2, CAGL0L07128g, CAGL0M03575g, CAGL0G06666g, CAGL0I03586g, HAP1A, TRR2, CAGL0D01738g, HHT3, CAGL0K08932g, CAGL0H06831g, CAGL0K05813g, CAGL0F00451g, MSN2, CAGL0F02167g, CAGL0M08844g, CAGL0I03432g, YKU80,
CAGL0D00814g, CAGL0A04301g, CAGL0J03696g, CAGL0I00880g, CAGL0L02915g, CAGL0M11550g, RIM15, YKU70, NTH1, CAGL0J04092g, GPX2, SOD1, CKB2, YDJ1, CNA1, CAGL0G03883g, MSN4, CAGL0D00902g, HOG1, CAGL0J00517g, CAGL0D01826g, CAGL0L11726g, CBK1, CAGL0K11836g, UFD1,
CAGL0I09504g, PST2, CAGL0L11176g, CAGL0L01947g, CAGL0H01243g, CDC48, GLR1, CAGL0M01650g, TDH3, CAGL0A00913g, CAGL0J01980g, SNF1, SKY1, FRE6, CAGL0L01309g, CAGL0D04862g, STE11, CAGL0K01199g, DMC1, CTA1, CNB1, CAGL0K10252g, CAGL0G08470g, CAGL0F01155g, TRX2,
CRZ1, CAGL0K06875g, CAGL0A03432g, CAGL0F02959g, CAGL0L07700g, CAGL0I05038g, CAGL0I06809g, CAGL0K01815g, CAGL0D04312g, CAGL0D01716g, KAR2, ASC1, RAD53, CAGL0J10516g, CAGL0C00517g, CAGL0K11506g, CAGL0K11528g, CAGL0C00473g, RCN1, CAGL0B03707g, CAGL0L11968g, CAGL0I03410g, CAGL0L00407g, SLT2, CAGL0I09064g,
CAGL0F06149g, BMH1(B), ORI1, SKN7, CAGL0C02541g, CAGL0M04389g, CAGL0K11440g, CAGL0M01958g, HHT2

GO term: cellular response to stress
Any process that results in a change in state or activity of a cell (in terms of movement, secretion, enzyme production, gene expression, etc.) as a result of a stimulus indicating the organism is under stress. The stress is usually, but not necessarily, exogenous (e.g. temperature, humidity, ionizing radiation).
Identifier: GO:0033554
Parent terms: is a response to stress; is a cellular response to stimulus
Child terms with annotated genes: DNA damage response (105); cellular response to starvation (10); regulation of mRNA stability involved in response to stress (1); stress-activated protein kinase signaling cascade (1); cellular response to heat (12); response to endoplasmic reticulum stress (9); cellular response to topologically incorrect protein (6); regulation of translation in response to stress (4); cellular response to chemical stress (43); cellular detoxification of nitrogen compound (1); cellular response to hypoxia (1); cellular response to sterol depletion (8); integrated stress response signaling (1)
